Transcription factor: FOXD4L3 (forkhead box D4 like 3)
Species: Homo sapiens
Database: ChEA3 tissue library, lymphatic
Content: genes co-expressed with the factor in samples of this tissue

Co-expressed genes (300):
CCL19, TIFAB, SLC46A2, SAMD1, ADA, EPX, ASCL1, HS3ST6, COL26A1, NAT14, LGALS2, CCL25, IL36A, PSMB11, FATE1, IL17REL, ADORA2A, PAX1, DEFA6, ANHX, CYP26B1, FOXN1, RGS10, SSTR3, ALPK2,
RAB42, OLFM3, DAZL, EPHX2, CLC, TRAV1-1, SMPD3, TBATA, FAM163A, KRT32, RPS18P9, OR2B2, PTCRA, TERT, TRBV4-1, TRBV5-4, TRBJ2-4, PPP1R1C, NKAIN4, EVPLL, CLEC10A, GRAP2, FOXO6, CSH1, CD8B,
CSTA, MZB1, GRSF1, RAG2, TRBV4-3, CFC1, CD1B, CIB2, KREMEN2, PRPF19, KRT31, DMRT2, CBX2, MT-ATP8, ST8SIA2, REPIN1, JPH1, S100A14, ENTHD1, SLC35F3, NT5DC4, GPR31, GAL3ST4, CNTNAP2, GABRA5,
TRAV13-1, CALN1, VARS2, LSM14B, PRSS36, CCR9, PPP2R3B, ZBED2, HDAC7, AGTR2, TRBV14, SPRR2F, CCL13, MMP26, TSPY8, SHD, FAM216B, COL27A1, POLD2, C11orf16, MTA3, TRBV9, HES3, SLIT1, TRIM28,
STOX1, CCL26, AC104389.2, MAL, CD1E, NEUROD6, PDYN, SPANXN2, COL17A1, OR4A19P, PRKCG, CD1A, RP11-1212A22.8, POTEB2, DDX11, GJB6, NPFFR2, SMARCD2, RPS28P7, LETM1, OR4A4P, DCC, NPHS1, PAFAH2, RP11-294C11.9,
OR4A47, RPL3P7, DNAJC8P1, CD3G, HDGF, FBXL12, NUCB2, LMNB1, ELOVL4, RP11-844G16.1, TRBV12-4, UHRF1, KRTAP17-1, LIN28B, OR52J2P, RP1-37N7.5, NPPC, DCANP1, RP11-290I21.2, PITHD1, RP11-252P18.1, ZC2HC1B, RP11-8J9.5, CD4, SERPINB12,
OR4C15, ALOX15, RP11-736N17.11, RASSF4, CLEC2L, PYY, CH17-132F21.4, SIT1, OR52E8, CYMP, PEX5, NR1H3, DEFA8P, RP11-388K12.3, PRPS2, OR7E122P, SH2D1A, PRR23A, U2AF2, EMILIN3, PSMD3, IGHV1-14, SPINK14, MTCO1P3, PRG2,
PHF23, CAPSL, TP63, KRT5, PIK3R2, IGHV1-67, IGHV7-56, RNF187, RP11-616K6.1, H2AZ2, OR4E2, OR2I1, BOP1, NXPH2, TRBJ2-6, DLEU7, STMN3, CRIPTO, PAICS, IGKV6-21, ZNF672, TRBV12-3, KRT223P, ABCD3, VPS26B,
ZNF444, C22orf31, TRIM43B, AIF1, IGHV3-57, CTB-14A14.2, DEFB113, PFDN6, CAPN6, NLGN4X, NUDT1, CALM2P4, GUCA1C, PRSS16, NTF4, UBD, GSE1, DDR1, HNRNPL, PLEK2, CDT1, KRT19P1, RBMY1E, MAGEA9B, MBD3L2,
AP000457.2, IGHVII-62-1, TMEM190, XCR1, DIAPH1, OR51F1, OR52J1P, RP11-494O16.3, TMEM198B, SEMG1, OR2B6, RFTN1, TRBC2, RPL6, CUX1, IRS4, ADAMTS14, RP1-92C4.1, RP11-215D10.1, CCAR2, LCE1B, RP11-514P8.6, PTP4A2, RNASEH2B, P2RX2,
AKR1A1, BCL11B, CALM3, IGHVIII-11-1, EPHB6, MAPK4, CXorf51A, KB-1125A3.10, AC136352.1, EPHA1, UBTF, MCM7, RP11-294C11.1, PNMA8A, PLTP, LY6H, BAG6, RP11-872D17.8, AC016708.2, IL18, CRYGN, PTGES2, ERH, HOMER2P2, MAP2K2,
CTCF, CTBP1, SEPHS1, AK4P2, STMN1, RP11-74B21.1, RP11-305F5.2, ATPAF1, RAG1, F8A1, SLC25A5, SLC17A8, BTBD2, GPC2, SOWAHA, RP11-420C9.1, ELAVL1, SRSF1, VN1R4, F13A1, AKT1, CST4, RPS7, NAPA, PPP1CC
